# KYSE-270

Organism: Homo sapiens
Source: Enrichr library DepMap CRISPR GeneDependency CellLines 2023
Set type: genes whose CRISPR knockout reduces the fitness of a cancer cell line
Resource: https://depmap.org/

Genes (411):
NAA35 SOCS3 PPP1R13L OST4 RNASEH2C VPS37C MAP1LC3A SLC44A3 UMPS INS MZT2A SEPHS2 ZNF658 RCC1L AMY2A LARS2 DERL2 SLC3A2 SINHCAF MYBPHL POLQ UBE2Z UQCRB RIMBP3 MAP1LC3B
UQCC3 ATP23 H3C4 TRIM45 PARP1 RAD51B SLC25A26 MYL6 TADA2A COASY CTXN1 HNRNPD MED24 TRAF4 BRIP1 IGLON5 MRPS9 DOCK6 FANCI DDA1 AARS2 UNC50 UBIAD1 H1-2 SUMO2
MTHFD1 CADM4 GATB NCOA6 KATNB1 SACK1C PMM2 ADAMTS10 PFAS TMSB10 MRPL14 RNASEH2A EEF1A1 OR1E2 CCDC12 B3GNT5 TNNT2 C1D TMX2 CPAMD8 OR7G2 STT3A DAXX RPL6 MRE11
KHDC1 CRYGD ANKRD52 STARD7 NUTM2A TKT BOLA3 NAGLU LIMD2 ERAL1 FANCM OR7C2 SLC25A5 FKBP1A UFM1 HSPA6 MRPL28 MINDY2 SUSD4 RAPGEFL1 WDR36 METTL15 UGP2 CNOT7 HMCES
UXS1 TRMT6 TMEM165 SLC25A51 COX5B ENSA SHLD1 UBE4B CA5A GART TSLIG3B HARS2 ZFAND5 SLC4A7 COMMD8 H3-3B MRPL15 KRTCAP2 CWF19L1 MRPL24 CSH2 E2F3 UBE2G2 DARS2 MRPL50
LCN1 PPA2 FIS1 KIF14 BRMS1 UBE2S BCDIN3D ZNF69 EPOP DPY30 TRUB2 RPUSD4 UBE2H LIG1 PEX13 GMNN ATF1 SMG1 TWNK MEIS3 HUS1 MTFMT CARM1 DPPA5 GNAI3
KRT8 PIN4 THOC6 METTL17 C1QBP COA7 SIGLEC11 SCG5 C3orf38 OVGP1 CHKA FAM229A PARS2 RPL35A KCNA10 CNOT9 METTL1 SPRR1B BET1 PEX6 UQCRQ RPL21 EARS2 OR4X1 DCAF15
INHBE CYC1 MFSD1 DLD FLOT1 RPL7L1 COX11 SNRPD3 BCS1L KIAA1143 SPNS1 EPC1 CYB561 TADA3 MRPL48 NAMPT ADSS2 DICER1 MLX COX6B1 AQP7 VPS26A TBC1D28 PRDM10 NACA2
MRPL3 NDUFB2 PEX14 KIAA2013 BMF UBR2 MRPS35 CHST8 YPEL1 CIT PEX1 TMCO6 PTDSS1 SPATA31A3 VPS52 PEF1 TNS3 DHODH MYBL2 MRPS6 BTAF1 NPM1 COXFA4 RER1 WWTR1
CYP4F11 RMI2 SNX5 MRPS25 RFK SSBP3 NDUFA7 PSMG1 MRPS28 SCNM1 RPS2 NFRKB SLC39A14 TUBG2 TAF13 RPL15 MRPS7 FAAP20 UGCG RPL13A COX4I1 OTUD5 MRPL54 EGFR LIAS
GRAP PRORP SPG21 GUCA2A SRD5A3 COX6C KLF1 HSD17B10 GPAT2 EMC1 IDH3A PYM1 MRPS18B NCOA4 H3C1 CCDC87 HDAC1 TIMM50 STX10 LCE2C ZZZ3 PIK3CD APOC1 BRD7 ATIC
TM9SF2 RNF168 TMEM127 LDLR OR4N2 CAD MEN1 CHTOP XRCC2 CRTC2 FAAP100 FAF2 TEN1 PRDX2 GLRX5 THAP5 CIAO2A UBR5 QRSL1 SMS TFAP4 DNLZ NCKAP1 RAB7A UFL1
TTC24 OLFML3 MAST1 WDR70 FBN3 FANCD2 USE1 DROSHA STRIP1 EMC4 NSMCE4A CAST AK1 KLF7 KLF5 RBM18 B3GNT2 KIFBP COQ2 RPRD1B OR10C1 SHC1 ATP5MC1 FCGR1A CNBD2
IL12A UQCR10 GIP TNPO1 C16orf86 ZNF511 FLII KCTD10 NDUFS2 HIKESHI ATP5MG CACNB3 KRTAP21-1 PITRM1 SLC25A39 MRPL19 ITGB1 KMT2D NISCH NME2 SMIM7 NDUFB1 RTN3 CTBP2 LCE1F
HIGD2A BLOC1S3 NSMCE1 WDR83OS VTI1B IPPK CD177 H2AC8 KLHDC8A WARS2 DDX39A HOXC6 RPS10 RPSA CACYBP DPH1 CXCL1 ZC3H13 CTRB2 MPPE1 ARPP19 SLC39A10 RNF181 GOLGA8M SP1
SSBP1 MATR3 RPL23A INTS4 INTS10 RPL36A C17orf58 ITGA3 FANCF HAPLN2 YWHAZ IMPDH2 EIF4E2 NANOG JMJD6 CBLC ASF1B RARS2 LENG1 DNASE2 MRPL12 FARS2 RRN3 MCMBP SMARCA4
PRPF39 PPP6R3 TAF1D HEXIM1 FPGS FERMT2 MIX23 COX8A ANTXRL PKN2 RPL22L1
